microRNA set: positive regulation of ER to Golgi vesicle-mediated transport
Species: Homo sapiens
Database: miEAA, miRPathDB GO Biological process mature

microRNAs (1):
hsa-miR-296-3p
